Organism: Mus musculus
Source: miEAA, NPInter mature

microRNAs (4):
- mmu-miR-183-5p
- mmu-miR-370-3p
- mmu-miR-376b-3p
- mmu-miR-431-5p

microRNA set: Trap1
